lateral part of alar m1
Mus musculus, Enrichr library Allen Brain Atlas

Set type: genes expressed above or below the brain average in a brain structure
Resource: http://www.brain-map.org/

Up-regulated or higher (301):
Actl9, Adam20, Adgrd1, Adra2b, Airim, Aldh1a2, Aldh1l1, Aldoc, Amn, Angptl3, Angptl4, Ankrd53, Anxa10, Ap1s2, Apoc4, Arhgap30, Arhgap6, Arrdc5, Arsi, Ascc3, Atp2c1, Bcas1, Bend6, Bmp2, Bnc2,
C11ORF86, C11ORF94, C12ORF29, C12ORF73, C15ORF48, C16ORF70, C19ORF40, C1ORF52, C3ORF67, Cachd1, Caprin2, Catsperb, Cbfb, Ccdc17, Ccdc27, Ccl1, Cd3d, Cd83, Cdc7, Cdca5, Cdh19, Cel, Cfh, Cfi, Ckmt2,
Cldn7, Clec4n, Cnot6, Col11a1, Col15a1, Col16a1, Col1a1, Col4a6, Commd1, Crebl2, Csf2ra, Ctps1, Cubn, Cxcl2, Cxcl5, Cysltr2, Dcaf6, Ddx4, Diaph3, Dkk1, Dlec1, Dmbx1, Doc2a, Dsg4, Dzip3,
Edn1, Ednra, Efhc1, Epha8, Ephb1, Ephx3, Exd1, Fam180a, Fam72a, Fam89a, Fcgrt, Fcrl1, Ffar3, Flt3l, Gata4, Gkn2, Glra3, Gnat1, Gpatch2, Gpc5, Gpr141, Gpr15, Gpr183, Gpr20, Gpt2,
Gramd2a, Grpel2, Gtpbp8, Gxylt1, Has2, Hdx, Hjurp, Hp, Hpgd, Hycc2, Iapp, Icmt, Ifna4, Igbp1, Ikzf4, Il24, Il2ra, Il33, Ildr1, Khnyn, Kif18b, Klhl1, Nrl, Lct, Lgi3,
Lgsn, Lman1l, Lrr1, Lrrc43, Ltbp3, Ly6g6d, Lyl1, Lypd6b, Lyrm4, Mab21l1, Mad2l1bp, Mageb5, Map3k13, Map7d3, Ebf3, Med1, Metrn, Mfng, Micall2, Mill2, Minpp1, Atr, Mmp27, Mos, Mpl,
Msc, Mtnr1b, Myl9, Mylk4, Naa30, Naglu, Nbas, Nek3, Nemp2, Neurod4, Nid1, Nid2, Ninl, Nkain3, Nol7, Notch3, Nova1, Npas1, Nr1h3, Nr2e3, Nr2f2, Nt5c2, Nxt2, Opalin, Or10q1,
Or13a1, Or1j1, Or1m1, OR3A3, Or4d5, Or51d1, Or6f1, Ovca2, Paqr5, Parp10, Pawr, Pcca, Pcdhb16, Pcdhga2, Pdcd2l, Pdcl2, Pfn4, Pi15, Pigl, Pign, Pkib, Plb1, Plcxd3, Plscr5, Pnkd,
Pnma3, Pop7, Ppie, Ppp3r2, Prkag3, Pros1, Prpf4, Prss21, Prss41, Psd4, Pth, Qrfpr, Rab33b, Rab34, Renbp, Rhoh, Ribc1, Rnase1, Rnase10, Rnase12, Rnase9, Rnd1, Rnd2, Rpe65, Rtel1,
Rtkn2, Rwdd2a, Samm50, Sars2, Scgb3a2, Sema3f, Sema6a, Septin12, Spic, Serpinh1, Sftpc, Shbg, Slc16a3, Slc17a6, Slc26a11, Slc26a5, Slc30a1, Slc34a3, Slc38a11, Slc6a11, Slc8a3, Slco4c1, Smpdl3b, Sntn, Spata21,
Specc1, Spin4, Spink1, Spint1, Sptlc3, Srl, Srpk3, St3gal6, Stk33, Tacc3, Tcf7l2, Th, Tifa, Tlcd2, Tll1, Tlr3, Tmem129, Tmem154, Tmprss11d, Tmprss3, Tnfsf15, Traf4, Trim21, Trim66, Trpm1,
Ttn, Ttpa, Tubal3, Txndc8, Ugt2a2, Unc45b, Uts2r, Vamp1, Vamp4, Vamp5, Vtn, Vwa5b2, Wbp2nl, Wdr73, Wnt3a, Wrn, Zbtb11, Zfp580, Zfp711, Zic3, ZNF175, ZNF35, ZNF567, ZNF627, ZNF726,
Zscan5b

Down-regulated or lower (300):
Krt84 Ctdspl Tmem167 C5ORF30 Npy2r Morn3 Pcgf6 ISY1-RAB43 Tor1a Noxo1 Lcor Rnf121 Dlx1 Poc1a Krtcap2 Pglyrp3 Trappc5 Arhgap10 Surf4 Prkab1 Rexo2 Gba2 Rabgap1l OR7C1 Tmem9b
Hand1 Rfc1 Lrp10 Arid1a Ndp Slc39a2 Camk1g Galnt4 Erlin2 Otol1 Mfrp Dhrs7 Rtn4rl1 P2ry6 Arf3 Gprin3 Hbp1 Myh3 Sec63 Ubxn6 Abhd12b Lrrc55 Ptgr1 Myo10 Ndst1
Rnps1 Fars2 Alppl2 Adh7 Homer3 Zfp346 Cdc14a Col2a1 Ccdc122 Dpyd Ythdc1 Pon3 Slc72a1 Tm6sf1 Alx3 Kng1 Col5a3 Mcrs1 Prlhr Htr3a Trhde Cdc73 Slc16a10 Mrps11 Arhgef5
Arf6 P4ha2 Nmb Cripto Nol3 Dcdc2a Zfp672 Abhd2 Slc25a31 Sult1c2 C19ORF43 Azin1 Fxyd1 Galnt7 Lmo7 Derl3 Pcif1 Hdac9 Adm Dlg3 C17ORF70 F7 Dnajc16 Slc35d2 Tbck
Psen2 Phf8 Orc2 Slc22a3 Eps8l1 Acsl4 Trpm5 Ptgs2 Nab2 Usp46 Trim24 Phf21b Acvr1c Inmt Klhl8 Tmtc1 Cmpk1 Arpc5 Phf5a Btk Atf6 Sema3a Slc33a1 Dhx40 Zfp148
Padi1 Ccn4 Filip1 TCTE3 Rfc3 Plbd1 Kcnmb4 Ccr5 Mrps23 C17ORF80 Lmbrd1 Bcr Mepce OR1S1 Cxcr1 C9ORF85 C1ORF74 Mpp4 Hmgcr Gtf3c5 Ankib1 C9ORF131 Tssk4 Ajap1 Dnaja4
Unc119b Pcsk5 Tnfrsf11b Cd28 Slc35f4 Parp4 Ybx1 Ccdc86 Eml6 Poli Terf1 Klhl15 Lrrc14 Ppp1r2 Msh4 Ssh2 Rin2 Pyroxd2 Pwp1 Nagk Lars2 Rpl7l1 Rab3b Chst4 C14ORF180
Retreg1 Hipk3 Mageb1 Zbtb22 Yap1 Noxa1 Mid1 Med12 Myo5b Usp16 Slc5a7 Cntd1 Brd3 Mcm4 Ppfia2 Alpk2 C10ORF88 Lvrn Fam53a Fam162a Txn1 Clcc1 Gabrg3 Hivep3 Foxk1
Spata20 Slc17a2 Cacng4 Nuf2 Pnpla2 Trpc5 Mier2 Psmd8 Rab22a Slc35b3 Slc30a4 Ppp1r3g Bcl7c Nsmce1 Vma22 Bag4 Fbxo8 E2f7 Foxs1 Usp3 Golga5 Mageb16 Tns4 Ctnnd2 Pex5
Wee2 Ech1 Palmd Anxa7 DAZ2 Ttl Acot9 Lrrc58 Son Map3k11 Cryba4 Tm2d2 ZNF208 Sec24c Hars2 C1ORF35 Slc3a2 SULT1C3 Ufsp1 Fabp3 Sgsh Ctnna2 Tmem39b Adam19 Gja8
Cetn2 Mars2 Actn4 Casq1 Trp53inp1 Tmem168 Larp1 Ormdl3 Acp2 Fahd1 Rpp21 Egln2 Atg10 Spryd4 Fut4 Ctbs Chrm4 Slc25a35 Ddah2 Kmt5c Scara5 Cyp24a1 Osgin1 Bcorl1 Srbd1
Fabp5 Coq8b Efna5 Polr3e Nucb2 Hrh1 Nmt2 Stk3 Duoxa1 B3galnt1 C19ORF57 Nanp Auts2 Fance Agfg2 Tlx2 Alpk1 Nuak1 Fgd2 Thnsl2 Slc68a1 Fbxl6 Ell2 Top3b Fhad1
